# ureteric bud

Organism: Homo sapiens
Source: Harmonizome dataset TISSUES Text-mining Tissue Protein Expression Evidence Scores
Set type: tissue
Association: protein-tissue associations from automated text-mining of biomedical literature
Measurement: association by text-mining

An outgrowth of the mesonephric duct that gives rise to all but the nephrons of the permanent kidney. (BRENDA Tissue and Enzyme Source Ontology, BTO_0001646)

Genes (292):
GDNF, PAX2, WNT11, HOXB7, SALL1, SIX2, RET, WNT9B, PRKX, ACADS, HOXD11, PKD1, ITGA8, NPNT, SPRY1, ETV5, BMP4, BMP7, FRAS1, EYA1, FGFRL1, KIF26B, ROBO2, ETV4, FOXD2,
FGFR2, BSN, DSTYK, GREM1, CDH6, ZKSCAN8, CITED1, CLTRN, MNX1, GDF11, WT1, FGF7, STING1, HOXA11, FGF10, WNT7B, SIX1, GZF1, EMX2, FREM2, CTDNEP1, HNF1B, FREM1, ALDH8A1, TINAG,
FGFR1, AQP2, ARL4C, GPC3, COL26A1, SDK2, DOK6, CDH16, NRTN, LHX1, CCDC110, FAT4, IRAK1BP1, PDLIM1, DACT1, SPSB4, PKHD1, PYGO1, CTSC, KCNJ8, LAMC1, CDH11, SHH, MMRN2, MDK,
TIMELESS, NOTCH2NLA, NOTCH2, MET, NEK9, PKD1P6, TGFB1, ONECUT1, TRPS1, LZTS2, LGR4, FGF20, SDK1, FMN1, SOBP, PSPN, HMX2, DHRS3, CHST15, HOXB5, CDH1, NPHS1, ECM1, COL15A1, EGFL6,
HHEX, AQP1, DACT2, ATP12A, ATP4A, BDKRB2, PKD2, GUSB, DOK4, OSR1, FGF1, SMARCD3, AQP3, WNT2B, HNF4A, SDC4, CYS1, TMED10, CUX1, FZD4, AGT, DICER1, TEF, CDH4, FOXC1,
EMB, SCARA5, TJP1, DERA, CRP, PRKD3, SEMA4C, SCNN1B, PYGO2, FGF8, ALDH1A2, MUC6, TIMP2, GPC1, ABR, JAG1, PPARGC1B, ASH2L, MIOX, SPRR1A, ZBTB17, MT1M, NOTCH1, ZBTB48, PLXNB2,
HOXC9, FGF2, ZNF135, CLNS1A, LMX1B, TGFB2, SEMA3A, MSC, SERPINB7, HBEGF, CTRB2, FAM3C, FN1, VSNL1, PRSS58, CELSR1, SLC12A2, RXRG, HMGN2, CTRB1, HOXD12, LAMB2, CP, HSF4, KCNJ1,
ITGA3, SCRIB, SMAD4, CFL1, MMRN1, SFRP2, UBA52, MOCS2, UBR1, SLC12A1, RB1CC1, RRAS2, CHD1L, ACE2, NRCAM, OSR2, ITGB1, BMPER, BMP2, NEK8, GZMH, PCNA, TYRO3, UBB, TLE4,
FOXA3, CHRM4, HLX, FZD8, ALPP, POU3F3, FGF9, HNF1A, SLC5A2, WWTR1, VANGL1, RARA, SCD5, SDC2, APOLD1, NPHP1, BMPR1A, FOXI1, RARS1, GDF7, MLN, ALDH1A3, SYNPO, CLDN3, EMILIN1,
DSTN, STS, INVS, GCM1, G6PC1, AGTR1, ESRRG, WNT3A, ALPG, SEMA3C, SMURF2, ALPL, ANKK1, ANGPTL6, HGF, AGTR2, PPT1, SLC4A1, CD44, HOXB3, PTCH2, CDX2, GLB1, SFRP1, COL5A1,
FAU, HHIP, FST, FOXE1, DNAH8, PXN, RHBG, REN, MMP14, SHC4, NR6A1, SMAD9, NUCB2, RNF34, ELF5, TCF21, TBX18, FEV, HDGF, LGALS1, DVL2, SMUG1, MYH2, BAG3, LGALS3,
VANGL2, GAST, HOXA3, CALCA, TNNT1, LEF1, LAMC2, CHST14, SIM2, KLK5, TLK2, SKI, RHCG, CITED2, PRP4K, PIDD1, PLXNB1
